Pathway: acetylcholine signaling pathway via muscarinic acetylcholine receptor
Species: Mus musculus
Database: Rat Genome Database Pathway Ontology annotations
Description: Acetylcholine signaling via the metabotropic muscarinic receptors exerts important roles in the central and peripheral nervous system, the autonomic nervous system and also in non-neuronal cells. The five G protein-coupled receptors can be classified according to the G proteins they engage. Receptors M1, M3 and M5 predominantly couple to Galphaq whereas receptors M2 and M4 predominantly couple to Galphai-mediated pathways. The signaling effects can be either excitatory or inhibitory.
Identifier: PW:0000843
Parent terms: is a acetylcholine signaling pathway
Child terms with annotated genes: acetylcholine signaling pathway via muscarinic acetylcholine receptors engaging G alphaq protein family (6); acetylcholine signaling pathway via muscarinic acetylcholine receptors engaging G alphai protein family (4)
Evidence codes: IMP mutant phenotype; ISO sequence orthology; TAS traceable author statement

Genes annotated directly (9):
- Grk5 (G protein-coupled receptor kinase 5): IMP PMID:19478075
- Rgs2 (regulator of G-protein signaling 2): TAS PMID:22685433
- Grk2 (G protein-coupled receptor kinase 2): ISO PMID:23759942
- Ache (acetylcholinesterase): ISO PMID:17786266
- Slc5a7 (solute carrier family 5 (choline transporter), member 7): ISO PMID:23677775
- Chat (choline O-acetyltransferase): ISO PMID:23677775
- Slc18a3 (solute carrier family 18 (vesicular monoamine), member 3): ISO PMID:23677775
- Rgs6 (regulator of G-protein signaling 6): TAS PMID:22685433
- Rgs4 (regulator of G-protein signaling 4): TAS PMID:22685433

Further genes annotated to more specific terms (10):
- Chrm1 (cholinergic receptor, muscarinic 1, CNS)
- Chrm2 (cholinergic receptor, muscarinic 2, cardiac)
- Chrm3 (cholinergic receptor, muscarinic 3, cardiac)
- Chrm4 (cholinergic receptor, muscarinic 4)
- Chrm5 (cholinergic receptor, muscarinic 5)
- Gna11 (guanine nucleotide binding protein, alpha 11)
- Gna14 (guanine nucleotide binding protein, alpha 14)
- Gnai1 (G protein subunit alpha i1)
- Gnai2 (G protein subunit alpha i2)
- Gnaq (guanine nucleotide binding protein, alpha q polypeptide)
